# ZNF71 (zinc finger protein 71)

Organism: Homo sapiens
Source: DoRothEA, low-confidence levels D and E
Confidence scale: A (highest, curated) to E (lowest, predicted from motifs or co-expression)

Confidence E, positive mode of regulation (266):
PRRC2A CBX6 PPP2R5B ADPRS ZNF835 BRD3 APBB1 BAHCC1 PRXL2B TEAD2 RNF220 SETD1A TMEM250 FBXL19 ZNF746 GLYR1 KCTD15 AP2M1 ZSCAN21 CLIP2 AXIN1 ZNF48 NRBP1 PJA1 SPINDOC
GTF3C1 COG8 C1orf216 ARHGEF17 CCDC92 MEGF8 SYDE1 DCLRE1B PPP6R1 KLHL23 B3GALT6 CCDC127 SMIM10L1 DLGAP4 WIPF2 PDCD7 ZNF583 MOB3A MYG1 ZNF526 PRCC ZNF768 SMYD5 GNB1 AGPAT1
CAMSAP1 CHST14 ARMC7 TOR1B DAG1 TSHZ3 TCF3 CCDC136 CDCA4 CCNQ ELP5 SRCAP ZC3H7B MTCL2 WIZ TRIM47 ZNF853 C19orf47 ESYT1 KIAA1614 DMWD ZBTB49 ELAVL1 DFFA LRRC3
LINC02693 TIGD5 ZFTA ZBTB45 PRMT2 LRFN3 MED22 MAP7D1 HTRA2 SKI TIMM22 TBC1D13 CDR2L TTLL11 PPP1R9B BCAR1 ZNF362 LPCAT1 TAF6 MON1A PPM1F ZNF319 RPS6KA4 CSRNP2 BCL9
MPRIP ZNF668 UBE2L3 REXO4 TAOK2 BOK ZNF696 UQCC4 AP1M1 ZNF174 CARM1 TTL ZNF576 KCTD21 NACC2 SNX17 PRAF2 ZNF32 CSK C19orf12 ANKRD40 KCTD17 ZC3H18 UCK1 ZBTB47
PNPLA6 GPR161 BCL2L2 PNMA1 LZTS2 ZNF592 RAB23 DAXX SRF ZNF470 PIAS4 NCOA5 YEATS2 PIP5K1C UBIAD1 NELFB ZBTB4 UNC45A URGCP BRD3OS NCK2 ABCA3 PTPA DOK1 RNF216
ANKRD52 PKN1 PELI3 TRMT61A URM1 TIPE1 EXTL3 ZNF574 UBFD1 NUP62 PYGO2 USP19 KCTD2 DYNC1H1 ENTREP3 RANBP3 GLIS2 CRTC3 NKIRAS2 DCTN5 ST3GAL2 MOB2 MAZ WDR5 EHD1
TECPR2 TUBA1A GSK3A DCTN1 TRIM35 SLC39A13 UBE2Q1 ZNF777 ATXN7L3 NMT1 BOD1 VPS72 GFOD2 TCOF1 VOPP1 STRIP1 TMEM185A KEAP1 DNAAF9 RAB11FIP5 AIDA UBE2I SEMA4C FAM220A SOX12
MYH9 R3HCC1 ZNF398 GPN2 CCDC102A DAGLA LLGL1 DSTYK NECAP2 USP27X RBM38 HS6ST1 BCORL1 LIMK1 CEP89 AMER1 RILPL1 RIC8A POLG CHMP7 ADGRL1 E2F4 ZC3H10 FGD1 ZSWIM9
ZNF764 SPECC1L PREB SLC4A2 SNAP47 ZNF142 BICD2 TBC1D10B BCL7B IP6K1 PIP4K2B HOMER3 THAP11 SNAPC2 SART1 SAP30L ARHGAP35 RTL10 RIPOR1 FLOT1 RTL8B FAM222B MRAS CHST10 CD2BP2
PANK4 MAP1S STOML1 PRDM11 STX1A STRN4 POMGNT2 ZNF74 ASB1 C12orf43 CTDSP2 ASB6 DYNLL2 TMEM184B LRRC47 NUTF2
